# proteasome binding

Organism: Xenopus laevis
Source: Gene Ontology annotations
Aspect: molecular function
Evidence codes: IEA electronic annotation; ISS sequence or structural similarity

Binding to a proteasome, a large multisubunit protein complex that catalyzes protein degradation.

Genes annotated directly (4):
- bag6.L (BAG cochaperone 6 L homeolog): enables, ISS
- bag6.S (BAG cochaperone 6 S homeolog): enables, ISS
- psme4.L (proteasome activator subunit 4 L homeolog): enables, IEA
- psmf1.L (proteasome inhibitor subunit 1 L homeolog): enables, IEA

Identifier: GO:0070628
Parent terms: is a protein-containing complex binding
